GO term: alpha-1,2-mannosyltransferase activity
Species: Candida albicans SC5314
Database: Gene Ontology annotations
Description: Catalysis of the transfer of a mannose residue to an oligosaccharide, forming an alpha-(1->2) linkage.
Identifier: GO:0000026
Parent terms: is a mannosyltransferase activity
Child terms with annotated genes: GDP-Man:Man(3)GlcNAc(2)-PP-Dol alpha-1,2-mannosyltransferase activity (1)
Aspect: molecular function
Evidence codes: IBA biological aspect of ancestor; IDA direct assay; IGI genetic interaction; IMP mutant phenotype; ISS sequence or structural similarity

Genes annotated directly (5):
- MNT2 (alpha-1,2-mannosyltransferase KRE2): enables, IGI with CGD:CAL0000071 PMID:15519997; IDA PMID:22326920; IBA
- SMP3 (glycosylphosphatidylinositol-alpha 1,2 mannosyltransferase): enables, IGI with SGD:S000005675 PMID:15470093; IMP PMID:15470093; ISS PMID:11356840; IBA
- KTR2 (mannosyltransferase): enables, IDA PMID:22326920; IBA
- MNN2 (Mnn2p): enables, IDA PMID:16467465; IDA PMID:15725072; ISS PMID:15725072; IBA
- MNT1 (alpha-1,2-mannosyltransferase KTR1): enables, IMP PMID:9636208; IDA PMID:10766761; IDA PMID:22326920; IGI with CGD:CAL0000069 PMID:15519997; 1 more

Genes annotated directly: enables, IBA (9):
ALG9, CAALFM_C505040WA, KTR4, MNN21, MNN22, MNN23, MNN24, MNN26, MNT3

Further genes annotated to more specific terms (1):
- ALG11 (alpha-1,2-mannosyltransferase)
